Gene set: HP_VARICOSE_VEINS
Species: Homo sapiens
Database: MSigDB 2026.2.Hs, Human Phenotype Ontology
Description: Varicose veins. Enlarged and tortuous veins. [https://orcid.org/0000-0002-0736-9199]
Exact source: HP:0002619

Members (32):
AEBP1, ARVCF, C1R, C1S, CLCNKB, COL3A1, COMT, ENG, EPHB4, FIBP, FLT4, FOXC2, G6PC3, GJC2, GP1BB, HIRA, JMJD1C, KIF5A, NOTCH3, PIEZO1, PIK3CA, RASA1, RREB1, SEC24C, SLC12A3,
SLC29A3, SMAD2, SMAD3, TBX1, TGFB2, UFD1, VHL
